# r10 part of basointermediate reticular formation

Organism: Mus musculus (genes given as human orthologs)
Source: Harmonizome dataset Allen Brain Atlas Adult Mouse Brain Tissue Gene Expression Profiles
Set type: tissue
Association: gene-tissue associations by differential expression of gene across tissues
Measurement: gene expression by in situ hybridization

High expression (1563):
SEMA4C, IKZF1, HSCB, CENPP, SLC39A9, CRADD, B4GALNT2, MRPL22, CIMAP1A, ZNF513, FIMP1, CTSW, SLC27A2, TINAG, SLC12A8, TMC4, LRRIQ4, SLC12A7, FUT4, APOL6, ASPN, HDHD3, LETMD1, HELZ, CCDC110,
COL20A1, THOC5, MSH6, SRARP, GLT1D1, BBC3, UBE2Z, VEGFB, CCDC66, UBE2O, RFT1, SCAMP3, BACH2, CEP57, SLC27A4, TMEM114, AIFM2, HSF4, ZFP41, CDC5L, WNT8B, KLHL12, OPA1, ERCC8, DTL,
LIPT2, PEX11B, MCM3, SPATA3, MLXIP, FAM170B, OSCP1, IHO1, DHRS13, PRSS56, MRPS2, FECH, VCPIP1, SH3BP5L, PRDM10, VNN1, ZNF251, BDP1, OTOG, CTH, POLR1C, CYP26B1, TADA3, SPESP1, HACD1,
RBBP5, YARS1, IL21, SEPHS1, DUT, MARCHF10, MBD3L1, CD80, OPTN, ERMARD, DMAC2L, PTDSS1, BPNT2, PDPN, TSHB, ZNF786, NEK9, C1QTNF6, FANCA, CNDP1, YWHAZ, MGAT2, CEP15, TAAR2, OR13C8,
ELF4, BARX2, BPIFB1, TMUB2, CEP164, WDR81, ALOX12, CCDC43, SLC25A3, TCEANC2, CCT8, TAF13, EIF5, TMT1A, GAB1, CTBP1, CCDC47, MTBP, HMGA1, ADHFE1, SEC23IP, MYPOP, C1orf174, ATG4C, SUPT3H,
PLEKHM1, DPP9, FAM170A, HES2, ZNF750, GUK1, SIGMAR1, ZNRD2, CLHC1, SPRR1A, ARHGEF17, PSMD13, LRRC15, NDUFAF2, KBTBD3, PHKG2, VRTN, USP35, CDK5RAP1, TLE6, TMF1, PEX11A, ARMCX5, BIN3, KAT7,
DTX1, MPZL3, AHDC1, MAD1L1, CAPN3, DDR1, GALNT15, AIF1, BPIFA3, TEX28, CDC42BPB, HAS3, MIF, LRRC34, LIN54, DRC10, CORIN, IRAK1, ETV3, DDT, CYP4A11, AKNA, COPG2, PLA2G4D, PLD5,
ADPRHL1, ADCY3, COPS6, SLC16A10, SPMAP2, CCER1, KCP, FBXW2, ACP6, FES, MSH5, ZNF628, RIPPLY3, CHM, FOXI2, GLB1, TCFL5, SPRR3, SLC35B4, SYT8, FAM209B, PREP, DIP2A, MED8, ANKRD61,
GEMIN5, LRRC8C, TIMM22, ZC3HAV1L, TSSC4, RHBDF1, BRAT1, MR1, SNX19, TECR, SEH1L, FGF19, BORCS8, PADI1, STAT1, FAM221A, TANGO6, ATP5PO, CEP89, PADI2, TBX21, ADM, AGBL1, KATNBL1, ZFTRAF1,
KPNA1, SOD1, CASP8AP2, SPATA20, WNT8A, CLASP1, ZNF174, ZBTB1, STARD4, NDUFAF1, ETV6, ATP2C2, LOC100505478, SLCO2A1, ESS2, TROAP, AGPAT2, TSLIG1, PRPH2, RBBP4, ROMO1, SPEN, SLC4A8, TTC34, S100A16,
AKT1S1, CPN2, ZW10, TULP4, ATP6V0B, MAP4K4, ARHGAP44, RPP40, RARA, DENND2C, SLC35A5, PLBD2, SLX4, EIF2S2, CDK5, PIH1D1, NFATC2IP, TGM5, BACE2, CREB3L1, TIPARP, LRRC49, TPRKB, ABCC2, TRMT2B,
FJX1, AKTIP, ZNF3, KRT35, ERAS, WEE2, SELENOV, CNIH1, NUDT15, SLC38A1, DNAH10, NEU1, KANSL2, GREB1L, CNGB3, MRPL4, VSIG1, SFRP2, LY75, CD3E, ACTC1, EIF4EBP3, GNG11, CPB1, RTL8B,
GATAD1, ZNF280C, APAF1, TRPV1, SLC10A6, OLFM4, TIE1, TGFB3, HMX3, ABCB11, SACK1H, SULT4A1, ATP6V1E1, TAS2R46, CSTB, SLU7, TRIM25, ABCB8, EFTUD2, TFAP2D, RTN2, SLC10A5, ATP5F1A, ATP6V1B2, KLC2,
AIMP1, TSGA10, KLHL14, GPSM3, RUNDC1, TMEM250, ZBTB7A, EEF2, KXD1, CALCB, TMEM60, PRRX2, PLG, ABCD4, TMEM160, NDUFB2, FZD8, DOP1B, C10orf71, IL20RA, GPRIN2, TM6SF1, RIN3, SUCLA2, OSGEPL1,
HGH1, ROPN1L, UROD, PRDM2, TRMT11, WDR31, PALB2, DERL3, TFEC, ITPR3, EDIL3, LZIC, FAM174A, SMTNL2, ATP6AP1, ANKRD46, FASTKD2, HTR2A, SAMHD1, PTPRT, AQP9, HSPA12B, MED19, ZNF358, PAX4,
ATP5F1C, LTO1, GNE, SURF1, ATRX, GRB14, PSMB7, JKAMP, NRF1, GORAB, TLX3, MC3R, CCKAR, EHF, CPAP, HTATIP2, RAI1, CASP8, DRAP1, PPIA, RCL1, HECTD1, RBM19, KCTD5, MBD4,
SRP72, PTPN20, RASGRP3, WNT10B, ADCY7, EVX1, PLK1, BEAN1, CANT1, MROH6, RYR3, CYP2U1, STIL, PTPN18, ELAC2, FXR1, UTP14C, CNIH3, SAXO1, SIN3A, ACAD9, DIP2B, PSAPL1, ZNF408, WDFY3,
FRS3, TAS2R38, ZMAT3, MON1A, MYB, RNF151, OAZ2, PRKD2, FTO, SRPRB, MCM9, SDHD, NRBP1, CCP110, CD46, NKIRAS2, HOXA2, PRSS21, QKI, RAN, AGPAT3, PHKG1, CRAT, TYW3, BHMT2,
C1GALT1C1, ZNF235, UGT2A3, RAB29, TAS2R1, BIVM, MTHFD2, ST8SIA4, OGFOD3, SLC35B2, WNT1, RND1, TMEM43, NME4, PGF, H3C8, PATL2, HLX, SPATA7, GTPBP10, TEX55, MYC, GPR37, NIPAL4, APP,
HNF4G, EPPK1, HLCS, CPTP, POLR3A, COL2A1, DND1, CTF1, BRME1, CDC50B, ORC3, CASKIN2, AWAT1, KIRREL2, CSNK1G2, NFE2L2, TPT1, CCDC185, TSC22D4, FKTN, TRAF7, HS6ST1, ZNF502, ART3, FPGS,
NAPG, SOX10, DNMT3B, NPC1L1, ZNF665, LAMP1, SRGAP3, ADCY9, TCF25, NUCB1, UBE2E2, TMEM97, CCDC120, CNIH2, POLR1G, DENND5A, SEC16B, CAMSAP3, BLVRA, DMBX1, RAMP2, DNMT3A, NME2, SDR39U1, GJA8,
JUNB, TREX1, FMO4, ACOX2, SGK2, GFER, OR6S1, RIT1, RND2, SLC25A25, TCAF2, TUBB1, ADCYAP1R1, NPDC1, PPP2R3C, PARPBP, LETM2, GUCY1A2, CLEC14A, ADTRP, GSN, SLC38A10, KCNJ16, C1orf210, SNF8,
ACTA2, TBX10, AEN, TTC27, PCDHA12, PRPF8, PPP2R1B, NEGR1, PGP, LCMT2, ASB2, SFRP1, APOOL, CEBPG, MOB3B, HINT3, PTGDR2, CLCN2, RASSF5, GPER1, UBA7, XRN2, TMEM139, SMIM12, TAF11,
NFRKB, PARP1, SLC22A15, FBXO28, LRP3, FGGY, KPNB1, TBC1D9B, TUBE1, NAE1, PRPSAP2, LSAMP, SLC25A34, NEURL1B, PPP1R7, MTF2, C9orf40, DNTTIP2, SGO2, CMPK2, MTCL3, LCP2, PDK3, ATP8B2, NPVF,
NRCAM, PTK7, ZBTB35, PDE4B, S100A4, SLC6A9, KLHL26, GATM, RAB3IL1, PRODH2, ZHX1, FIGNL1, F11, ZNF865, RNF222, MEN1, HEMK2, AANAT, RAB11FIP5, FRMD4B, E2F6, RDX, TASL, SLIRP, IGF2R,
KLHL15, SEMA4A, NDRG3, C2orf42, CKAP2L, ARPC2, SIGLEC9, TMED4, IRF9, TLR5, MMEL1, APC2, UBE3C, NTF4, SOCS3, DAP3, CCL17, RING1, XK, ZNF503, SUMO3, SLC25A5, HECTD2, SPOCK2, SNURF,
CMSS1, NACC1, METTL26, UBR4, SNAP29, OTC, DPEP3, SYT13, TTC39A, TMED5, ELOVL1, SLC25A31, C17orf75, CRYAB, DCAF8, LMLN, ADAMTS10, MLXIPL, IFT70B, ANKRD33, C2CD2, RHOV, ADSS2, KLF7, SYNJ2BP,
KLHDC2, BDKRB2, PLOD1, TMEM50B, TAMM41, APLNR, SLC23A3, SAMD10, TTLL12, SEC24A, CFAP298, GPX5, ABAT, SLC5A1, ANLN, KGD4, CMTM4, FGB, MDGA1, TNFRSF12A, FAM216B, AZIN2, XKR5, ARHGEF10L, WDHD1,
EFNA3, TJP1, CPM, UBA3, DMP1, TRAF5, ME3, ATP9B, STAT3, TLCD3A, FRMPD1, MTMR3, CDCA4, LYPD4, DEPDC7, DRAXIN, YWHAG, PAQR4, RUSF1, NRG3, IMPG2, RBP2, SFTPC, ANKH, CLDN11,
BRDT, BCAN, ESF1, GJB1, HS3ST1, BRSK1, ITSN2, CNTN2, LAX1, INSIG1, PCDHB12, MOGAT1, C2CD3, COLEC12, LMF1, REM1, ST3GAL3, UBE2G2, SFMBT2, PLAAT3, STX11, NOC3L, RANBP17, PABPC5, PTCRA,
ZNF879, YJU2B, UCK1, PRLHR, SHOC2, SLC13A4, VSIG10L, WNT2B, MOSPD3, SLC9A6, CALU, SNTG1, SUV39H2, ARRDC1, CATSPER3, DDX1, HYPK, GPATCH11, TPST2, RERE, MYF5, HOXA3, CDR2, COX4I1, HGS,
CRISPLD2, CEPT1, PPP1R13B, RPF2, MKI67, LILRB3, BEND3, ENTREP1, VPS35L, HOXB13, OR10C1, PRSS42P, PKNOX1, SAMD11, JAM2, CDC16, CCDC15, MED18, TMEM260, AOX1, ATG14, ZNF592, IMP3, MAML3, CDA,
RGN, MIMS1, MRPL32, KYAT1, COPS5, NDST2, PRORP, RASEF, AIRE, SPINT4, TPD52L2, KIN, TMEM192, IFT88, TBC1D23, DHX9, G0S2, RPS16, RAB3GAP2, FUT1, MRPL39, RBFA, MRPL19, MCF2, APBB2,
RNF223, SCNN1G, GMFB, NALF1, CER1, CD300LG, DAXX, LIN9, GOT2, S100A5, PSMD11, MDK, TADA2B, RASSF2, VSNL1, PSMB6, EPS8L3, TNFRSF11B, DNAH8, PLEKHM3, RAB34, CDC50A, ABTB2, NDUFA2, DAZAP2,
ABI1, GTF3C4, OR4E2, ABCC8, KHSRP, GTF2H4, TJP3, SUMO1, RANBP1, NAALADL1, PTAFR, EEIG1, GALNT1, LSM14B, TESK1, ANK1, LSM6, NODAL, OR52L1, BNIPL, PYGO2, MMP7, ZNF558, LAMA1, PRKAA1,
ZNF579, SHH, ADAM18, TOP2A, SLC38A12, CABP4, SLC4A9, TIMM23, NUDT16, LIN52, RBM3, SZT2, FNBP1, LHX5, ABHD10, MAGEE2, DMAC2, LIG3, SEPTIN4, CBY1, RER1, FBXO27, RABL3, MORF4L1, MRC2,
DCTD, PGCKA1, DEUP1, CCDC83, RAB26, ABCC5, CCDC90B, HDLBP, RABEP2, GPHN, APC, BCL2L12, TCEAL6, MRTFA, ALX1, BMPR2, MYO9B, KCNA2, DEXI, DLX5, GRAMD2B, NSUN6, TRIM26, CADM4, RRAGC,
FBXO44, CXCR2, CTTNBP2NL, MRGPRX1, IQCF5, HOXA9, HOXB6, PHOSPHO1, GDF15, YPEL5, SACM1L, NCCRP1, LRRC8A, MYOT, PSMC6, MTRES1, KRT17, C12orf43, TEDC2, SPACA4, KCNA3, MROH1, UFL1, ADD2, KCNIP1,
MGME1, ATP1B4, NEO1, ANKRD55, CEP162, STAG2, GAS1, RBM38, SPMAP2L, LMOD3, YWHAB, ELMOD2, RSAD2, OCM, KLHL25, SLC11A2, SPIC, ATG2B, ODF2L, ZNF687, TRAF3, ELOC, STXBP1, CYBC1, MPP1,
MAP3K6, FSD1, CTDSPL, KRT4, THY1, LY6D, OLIG2, ANKK1, VIP, ZBTB18, P2RX6, GSC2, DCAF11, TSC22D1, GPX2, RPL13A, TMEM52B, REEP5, BRICD5, BTF3L4, ADGRF1, ALKBH5, ATP6V1H, VDR, KIF23,
ABCC9, FGFRL1, JUN, MUM1, WASHC1, INSL5, TMEM140, RMND5A, LAMTOR2, WFIKKN1, CENPL, KLK6, RP9, SINHCAF, KLF1, ABHD11, SNAPC4, ATAD2B, ASB11, MAP4K5, MPO, TNFRSF13B, CFAP96, UGP2, TUBB4A,
BMP2, APOA5, THUMPD2, TEAD2, PKD1L1, TRAPPC1, MBD3, PSKH1, KLHL24, NMNAT2, SNCG, STK11, TLX2, PCDHGB1, LVRN, PPARG, LDLR, NDUFC1, GABARAP, STRAP, PDE8A, SLC39A14, NFIC, BOC, ESYT1,
DYNLT2B, MPZ, HSPH1, PLLP, SPMIP10, TFRC, CEP68, MBP, NR2C1, DOK1, ERVFRD-1, UTP15, TRIML1, HCRTR1, FGF13, LIPE, MAP3K20, GATA2, AVL9, PNMT, ROS1, PRKN, EPB41L3, SNAP91, PNLIPRP1,
SPOPL, TTC39B, MOG, DENND3, ABCF1, ADORA3, SHISAL2B, IFT54, SEC16A, SH3BGRL2, FAM181B, PREB, KRT32, HPX, HMGXB3, SLC25A10, JAK3, DNAJC5G, NCDN, UQCRFS1, AARS1, TTC1, C16orf95, BTD, ARHGEF16,
DDX11, CBR3, MYO1F, PRELID3A, NFKBIE, GRHL2, SEC31A, SF3A3, MRPL10, ARRDC2, DESI2, HMGB4, ATG9A, DOK4, RNF20, EXTL3, GPX7, HYLS1, BMAL1, PRKD1, MRFAP1, TMEM39B, LRRC8E, ETAA1, UTS2,
MAPK13, ASPDH, GET1, MMAA, WRAP53, ARID4B, MUC5B, LMO4, BBS10, SCRN3, MCPH1, TNNI2, MAB21L2, RWDD3, STX19, TYW1, KCNC3, SEMA5B, RTL3, MPZL2, TMEM143, PKIG, SLC22A23, NFAM1, HUS1,
DMWD, MMP11, PELO, CMTM3, PXN, GUCA2A, DRAM2, TGIF2LX, EVI2B, WEE1, TMPRSS11F, LRP2BP, TTBK2, TMEM41B, FBXO36, UCK2, NME5, NACA, ZFP82, DUS4L, FAM76A, TMEM179B, PLK3, SLC38A4, UGT1A6,
PPFIBP2, AURKC, IKZF2, XPNPEP2, STEAP2, TPGS2, ZNF639, UNG, ANO10, GTPBP8, PWWP3B, MRPL46, CPEB3, GLTP, KCNA1, TPPP3, KLRG2, BEST2, FBXL5, MAP3K11, PACS2, CLIC5, FOLR2, COA3, LCN10,
C16orf78, MTAP, IL10RA, TMEM218, LMAN1L, IFT70A, KMO, TRIM38, DTNBP1, PCLAF, IQSEC1, COIL, HLF, ATP5MF, SNED1, PRSS45P, BBS2, E4F1, KIFC2, RPL15, TLN1, NUAK1, HSPD1, CHEK2, PTPN5,
NUP35, MTMR2, COLEC11, UQCRHL, SLCO5A1, SMURF1, GGT6, HDAC3, CRH, ETHE1, AURKA, BRWD1, ZNF48, CDKN2B, KBTBD12, IFNB1, KCNE3, ZSWIM9, ACSM5, ZNF341, SPACA7, CMAS, DHX37, STX17, FARSA,
INCENP, TMEM163, PRKRA, BECN1, SLURP1, SEPTIN14, UBE2D2, INPP5F, TMEM62, CELSR2, SLC38A2, UTP6, BRS3, ACTN2, ABHD14A, DHRS9, DUSP28, ADIPOR2, GYG1, FGF20, PDGFD, TP53I13, CRPPA, SPDYA, SALL3,
GOLGB1, STARD9, WDR20, IP6K1, RHOT1, SLCO6A1, STK3, CYP11A1, GLB1L3, CD1D, NUDT13, UTP14A, MPHOSPH8, RUNX1, SLC9A8, DPYSL4, KCNK10, TXNDC8, CCR7, SPO11, MAPK9, SNX32, IL12RB1, POU2F3, ZNF18,
SPATA32, CCDC175, GEMIN4, COG6, SH2D1B, STMN4, MYO1D, NAT8, WNT7B, NUP133, NUS1, ABCA7, KCTD20, GREB1, HDAC8, CCDC81, TRIP6, NMRAL1, UBXN11, ABL2, DISP2, HMGCS2, C1QTNF3, GNG3, MMP19,
OSTF1, P2RY10, B4GALT6, KAT6A, HTRA2, VDAC3, LMX1A, LSM12, RBM44, NR1D1, MCRIP2, RTL8C, ZNF707, FCGBP, CDCA8, YTHDC2, SGF29, RNF139, CMTM5, TNNI1, CBX2, PPP6R3, TTC3, ADAM19, CCDC25,
OR11H6, PROX2, LINS1, DYM, GIMAP8, SNAPIN, BTBD1, TNFRSF10A, IFNG, OSGIN1, YWHAH, LHFPL3, MAGEB5, IL6ST, OS9, NAT1, TCP11L1, PTX4, REG3G, SLC25A45, NDUFS8, C6orf15, FFAR4, GSR, OXA1L,
ADAMTS9, CRLF2, PIP4P2, ADAM9, SH2D3C, SIX1, PMEL, NUBPL, KANK3, COXFA4, GOLGA1, FASTK, ASTL, VPS26C, GPR45, MOK, MSH3, NOX3, CFAP221, ATP5MF-PTCD1, KCNG4, CGNL1, NDFIP2, SCUBE2, PNPLA5,
KLC1, LGR5, PLAA, HOXC6, EIF4A3, SPRYD3, HPGDS, EPGN, RSF1, LGALS1, ZNF729, ESR2, TMEM53, SHMT2, TMEM37, CBX6, SEMA3A, COL11A1, C1orf116, MARCHF5, PAPLN, EEA1, LRP12, CEP170, FEZ1,
RPS11, PLD1, BRCA2, WDR70, HYAL1, ELP1, KANK1, MGMT, GCC2, IFT74, SOX6, PIK3CB, PIEZO1, DNAI7, GIPC2, ABCG1, BAG2, C3orf52, PDHA1, C19orf81, TFPI, PBRM1, ADCY10, TAF4B, EIF3F,
DIS3L, MEOX1, DNAH9, GDI2, ANKRD33B, CMTM2, SOAT2, CDKAL1, KCNJ14, NCF1, GBX2, SLBP, EML1, GNA13, GHRH, SRXN1, PAX9, YWHAQ, SLC2A3, PLCL1, RAD51C, TMCO1, GC, PRDX5, MCM6,
LRRC52, IL21R, PANK4, SLC16A5, STMN3, IP6K2, FAM89B, IDNK, SLC4A3, ODR4, GNAZ, BRD8, ECHS1, TAT, CPEB2, MEIOC, LRRC27, CHMP2A, DNAJB12, BMP5, MINDY1, ZBTB24, SNX27, HSPB6, PYROXD1,
TAFA5, PIP5KL1, CRYGS, CAPG, UIMC1, SCN8A, ZNF518A, MMP21, SLC18A3, SLC25A11, DIXDC1, ADRM1, MTREX, RAD17, WWC2, SYNGR3, HSPA5, EPB41L1, PHB1, TLK2, SCNM1, NSUN5, SYTL5, TNFSF13B, PSMA7,
CS, MATCAP2, RTN4IP1, APLP1, ACACA, COX5A, ASPNAT, DDRGK1, CERS3, DSE, ENTR1, RTL5, TARBP2, SCARB1, VAX1, USP36, ELL3, TPCN2, SERINC5, NUDT18, CLCN3, FNDC11, LAMTOR1, MUL1, PARM1,
MGST3, DUSP9, TNFSF14, CLINT1, PLP1, MATN3, C17orf67, ENDOD1, GALNT12, P2RX4, DDX59, NDUFAF5, MAP3K19

Low expression (71):
SLC35G6, GLOD4, ERLEC1, OR51I1, C3orf70, MIF4GD, SUZ12, VPS45, ACAD8, ASGR2, SDHAF2, SQOR, GNL2, PCNX4, EFNA1, METTL16, AREG, METTL25B, BTBD6, LRPAP1, SH3RF2, SCYL3, ANKRD42, NHLH2, SYT17,
EFHB, ADGRA2, CABP5, BPIFB4, DNAJC28, FKBP11, MACROH2A1, ARSB, NPEPPS, RPE, ARMCX2, VSIG4, RFC1, EPB41L2, SMARCD1, PTP4A2, CCL2, ST14, SPIRE1, RSAD1, SPATS2, TACC3, CDK5R2, MACO1, APH1B,
HACL2, TMEM132A, BMP6, CTU1, FANCD2, PABPN1, ZCCHC18, ITPRIPL2, ETV4, SYS1, ETF1, BCL7A, SLC25A23, ARHGEF5, PPARGC1A, SSRP1, ANXA6, SPTLC1, RIMBP2, TAGAP, ZDHHC14
